Gene set: LYSOSOMAL FUNCTION AND LIPID METABOLISM
Species: Homo sapiens
Database: Enrichr library CM4AI U2OS Protein Localization Assemblies
Set type: subunits of a protein complex or assembly
Resource: https://cm4ai.org/

Genes (14):
APOA1 CCDC90B CST3 CTSH CTSL DOK2 GLUL MAB21L4 NAPRT POF1B SCO2 SULT2B1 TFAP2D ZG16B
